# Chronic erosive gastritis

Organism: Homo sapiens
Source: Enrichr library Rare Diseases AutoRIF ARCHS4 Predictions
Set type: genes associated with a disease
Resource: https://amp.pharm.mssm.edu/geneshot/

Genes (200):
ABCD1, ABTB2, ACOD1, ACP2, ACSL1, ADAMDEC1, ADORA2A, ADPRH, AMPD3, ANXA11, APOL2, APOL6, ARHGAP31, ARHGEF10L, ATF5, BATF2, BCL3, C1QA, C1QC, C3AR1, CASP5, CCL3L3, CCR5, CCRL2, CD163,
CD274, CD4, CD40, CD68, CEBPB, CFB, CHMP4B, CMPK2, COXFA4L3, CREG1, CTSB, CTSH, CTSL, CTSZ, CXCL16, CXCL3, CXCL8, DHX58, DRAM1, DTX2, DTX3L, DUSP5, EHD1, ELL, EMILIN2,
EPHX1, FCAMR, FCGRT, FFAR3, FLVCR2, FOLR2, FOSL2, FTL, FURIN, GAK, GBP2, GCH1, GM2A, GPR132, GPR84, GRAMD1A, GRINA, GRN, HCK, HELZ2, HLA-A, ICAM1, IER3, IFI30, IFI35,
IFIH1, IFNGR2, IL10, IL10RA, IL15RA, IL1B, IL1RN, IL27, IL6, INSIG1, IRAK2, IRF5, IRF7, ISG20, KCNQ1, KMO, LACTB, LAMP1, LAP3, LCP2, LGALS9, LGMN, LILRB1, LILRB2, LILRB4,
LILRB5, LITAF, MAN2B1, MAP2K3, MAPK13, MAPKAPK2, METRNL, MGAT1, MMP19, MMP9, MOB3C, MSC, MVP, MYO9B, N4BP1, NAPA, NEURL3, NFE2L2, NFKB1, NFKB2, NFKBIE, NINJ1, NIPAL4, NPL, NR1H3,
NUCB1, OASL, OGFR, OSCAR, PARP10, PARP12, PFKFB3, PI4K2B, PIK3AP1, PIK3R5, PILRA, PIM3, PLAUR, PLEKHM2, PPIF, PRKCD, PSAP, PTPN1, RAB20, RAB7B, RASL11A, RELB, RIPK1, RNASE1, RNF19B,
SBNO2, SERPINB2, SGPP2, SHFL, SIGLEC1, SIRPA, SLAMF1, SLAMF7, SLC15A3, SLC2A6, SLC43A2, SNX9, SOCS1, SOCS3, SOD2, SPHK1, SPSB1, SQOR, SRC, STAT5A, STK40, STX11, SUSD6, TAP1, TICAM1,
TMBIM1, TMEM127, TMEM176A, TMEM176B, TNF, TNFAIP2, TNFAIP8, TNFRSF14, TNFRSF1B, TNFSF9, TNIP1, TNIP3, TOM1, TRAF1, TRIM25, TRIP10, TSPAN33, TYMP, UNC93B1, USP12, VSIG4, WI2-1896O14.1, XXBAC-BPG116M5.17, ZC3H12A, ZNRF2
